# optic nerve (part 3 of 3)

Organism: Sus scrofa
Source: TISSUES (Jensen lab), experiments channel; confidence from 1 to 5
Aspect: BrendaTissueOBO

The optic nerve is the nerve that connects the eye to the brain and carries the impulses formed by the retina to the visual cortex of the brain.

Genes annotated directly: confidence 1, Array, continued:
NKD1, NKRF, NKTR, NLGN1, NLK, NLN, NLRC5, NLRP12, NMD3, NME1, NME4, NME6, NME7, NMNAT2, NOL11, NOL12, NOL3, NOL4L, NOM1, NONO, NOP10, NOP53, NOP58, NOTCH2, NOTCH4,
NOVA2, NOX4, NPAS2, NPAS3, NPC2, NPEPL1, NPEPPS, NPL, NPPC, NPR1, NPR2, NPTN, NPW, NQO2, NR1D1, NR1D2, NR1H2, NR1I2, NR2C2, NR2C2AP, NR2E1, NR2F1, NR3C1, NR4A1, NR4A3,
NRBP1, NRDC, NREP, NRF1, NRG3, NRIP1, NRM, NRP1, NRSN1, NRSN2, NRXN2, NSF, NSFL1C, NSL1, NT5C2, NT5DC1, NT5DC2, NT5E, NTAN1, NTAQ1, NTN1, NTRK3, NUAK1, NUBP1, NUCB1,
NUDCD1, NUDT13, NUDT21, NUDT7, NUMA1, NUP133, NUP153, NUP155, NUP205, NUP210, NUP214, NUP50, NUP85, NUP98, NUS1, NUTF2, NXF1, NXN, NXPE3, NXT2, OAF, OAT, OBSL1, OFD1, OGA,
OGDH, OGFOD1, OGFOD2, OGFRL1, OGT, OLFM1, OLFML2A, OLFML3, OLIG1, OMD, OPHN1, OPTN, OR13G1, OR4K2, OR6V1, ORAI3, ORC3, ORC4, ORMDL1, ORMDL2, ORMDL3, OSBPL1A, OSBPL6, OSCAR, OSGIN2,
OSMR, OSR1, OSTF1, OSTM1, OTUD4, OTULINL, OXA1L, OXR1, OXSR1, P2RX7, P2RY1, P3H2, P4HA2, P4HA3, PA2G4, PABPC1L, PABPN1L, PACC1, PAEP, PAF1, PAFAH1B2, PAFAH1B3, PAFAH2, PAK6, PALS1,
PAN2, PAN3, PANK2, PANK3, PANK4, PAPOLA, PAPPA, PAPSS2, PARD3B, PARG, PARK7, PARL, PARM1, PARN, PARP1, PARP11, PARP14, PARP16, PARP2, PARP3, PARP4, PARP8, PARVA, PATZ1, PAX2,
PAXBP1, PBXIP1, PCBD1, PCCA, PCCB, PCDH15, PCDH17, PCDH19, PCDH7, PCF11, PCGF2, PCGF5, PCIF1, PCLAF, PCM1, PCNA, PCNX1, PCNX2, PCNX4, PCP4L1, PCSK5, PCSK7, PCYT1A, PDAP1, PDCD11,
PDCD1LG2, PDCD4, PDCD5, PDCL, PDCL3, PDE1A, PDE1C, PDE3A, PDE4B, PDE5A, PDE6D, PDE7B, PDGFA, PDGFC, PDGFD, PDGFRA, PDGFRL, PDIA4, PDIA6, PDK2, PDK3, PDLIM3, PDLIM5, PDP1, PDPK1,
PDPN, PDPR, PDS5B, PDSS2, PDXK, PDZD8, PEAK1, PEBP1, PECR, PEG3, PELI2, PEMT, PEPD, PERM1, PERP, PES1, PEX1, PEX11A, PEX19, PEX5, PEX5L, PFAS, PFKFB2, PFKFB3, PFKL,
PFKP, PFN1, PGAM1, PGAM5, PGAP1, PGD, PGLYRP1, PGM1, PGM5, PGRMC1, PGS1, PHACTR2, PHACTR3, PHB1, PHC3, PHETA1, PHETA2, PHEX, PHF11, PHF12, PHF19, PHF2, PHGDH, PHIP, PHKA1,
PHKA2, PHLDA1, PHRF1, PI15, PI16, PI4K2A, PI4KA, PI4KB, PIAS3, PIGA, PIGB, PIGC, PIGN, PIGO, PIGP, PIGT, PIH1D1, PIK3AP1, PIK3C2B, PIK3IP1, PIK3R5, PINX1, PIP4K2B, PIP4P1, PIP4P2,
PIP5K1A, PIP5KL1, PISD, PITPNA, PITPNB, PJA2, PKD2, PKIA, PKN2, PKNOX2, PLA2G2C, PLA2G7, PLAC8, PLAGL1, PLAT, PLBD2, PLCB1, PLCD3, PLCE1, PLCL1, PLD1, PLD2, PLEC, PLEKHA3, PLEKHA8,
PLEKHB2, PLEKHF1, PLEKHG3, PLEKHH1, PLEKHM1, PLEKHM2, PLEKHM3, PLIN1, PLK4, PLOD1, PLOD3, PLPBP, PLPP2, PLPP4, PLPP5, PLPPR1, PLPPR5, PLSCR4, PLXDC1, PLXNA1, PLXNA4, PLXNB1, PLXNB3, PLXNC1, PM20D1,
PMM1, PMP2, PNP, PNRC1, POC1B, PODXL, POFUT4, POGK, POGZ, POLH, POLR2A, POLR2B, POLR2C, POLR2G, POLR2H, POLR2M, POLR3A, POLR3K, POM121C, POMT2, POP7, POPDC2, POPDC3, POSTN, POT1,
POU6F1, PPARD, PPARG, PPARGC1A, PPAT, PPCS, PPFIBP1, PPHLN1, PPIG, PPIL2, PPIL3, PPIL4, PPM1A, PPM1B, PPM1F, PPM1L, PPP1R12B, PPP1R12C, PPP1R15A, PPP1R15B, PPP1R7, PPP2R1B, PPP2R2A, PPP2R2C, PPP2R5C,
PPP4R2, PPP4R3A, PPP6C, PPP6R1, PPWD1, PRCC, PRCP, PRDM4, PRDM5, PRDX3, PREB, PRELID3B, PREP, PREPL, PREX1, PREX2, PRKAA1, PRKAB2, PRKAG1, PRKAG2, PRKAR2B, PRKCE, PRKCI, PRKCQ, PRKD1,
PRKD3, PRKN, PRM1, PRMT1, PRMT2, PRMT5, PRORP, PROX1, PRP4K, PRPF39, PRPF40A, PRPF6, PRPS1, PRR13, PRR14L, PRR30, PRRT3, PRRX1, PRRX2, PRSS55, PRUNE1, PRXL2C, PSEN1, PSIP1, PSKH1,
PSMA4, PSMB1, PSMB3, PSMB7, PSMC1, PSMC5, PSMD1, PSMD10, PSMD11, PSMD12, PSMD3, PSMD7, PSMD8, PSME1, PSME2, PSME4, PSMF1, PSPC1, PTBP2, PTBP3, PTCH1, PTDSS1, PTEN, PTGES, PTGES2,
PTGFRN, PTN, PTOV1, PTPN1, PTPN12, PTPN14, PTPN21, PTPN4, PTPN9, PTPRA, PTPRC, PTPRE, PTPRK, PTTG1IP, PUF60, PUM1, PUM2, PUM3, PUS1, PUS10, PVALB, PWWP3B, PXMP4, PYGB, PYGL,
PYGO1, PYROXD1, PYURF, QPRT, QRICH1, QSOX1, QTMAN, R3HDM1, R3HDML, RAB11A, RAB11FIP2, RAB11FIP4, RAB15, RAB18, RAB1A, RAB22A, RAB23, RAB29, RAB2A, RAB31, RAB33A, RAB36, RAB3D, RAB3GAP1, RAB3GAP2,
RAB40B, RAB6A, RAB8B, RABAC1, RABIF, RACK1, RAD21, RADIL, RAE1, RAI14, RALA, RALB, RALBP1, RALGAPA1, RALGDS, RALGPS1, RALY, RAMP2, RAN, RANBP1, RANBP10, RANBP3L, RANGAP1, RAP1GAP, RAP1GAP2,
RAP1GDS1, RAPGEF1, RAPGEF2, RAPGEF4, RAPGEF5, RAPH1, RARRES2, RASAL2, RASGEF1A, RASGRP3, RASSF2, RASSF8, RB1, RBBP5, RBBP6, RBBP7, RBCK1, RBKS, RBL1, RBL2, RBM10, RBM15, RBM17, RBM26, RBM48,
RBM5, RBM6, RBM8A, RBMS1, RBMS2, RBP1, RBPJ, RBSN, RC3H1, RC3H2, RCAN1, RCAN2, RCBTB1, RCBTB2, RCC2, RCN2, RCOR1, RCOR3, RCSD1, RDH11, RECK, RELCH, RELN, RELT, REPS1,
REPS2, RER1, RERE, REST, RET, RETREG1, RETREG2, RETREG3, RETSAT, REV3L, REXO2, RFC2, RFC3, RFLNA, RFLNB, RFX1, RFX3, RGL1, RGL2, RGMA, RGPD4, RGS10, RGS16, RGS5, RGS6,
RHBDF1, RHEB, RHNO1, RHOA, RHOBTB1, RHOH, RHOQ, RHOT1, RHPN2, RIC1, RIC3, RIC8B, RICTOR, RIDA, RIF1, RILPL1, RIMS1, RIN3, RING1, RINL, RIOK3, RIPK2, RIT1, RLIM, RMDN1,
RMI2, RMND5A, RNASE1, RNASET2, RND3, RNF103, RNF11, RNF111, RNF114, RNF115, RNF125, RNF135, RNF139, RNF141, RNF144A, RNF145, RNF149, RNF150, RNF152, RNF167, RNF170, RNF181, RNF19A, RNF2, RNF224,
RNF26, RNF41, RNF44, RNF5, RNF7, RNFT2, RNGTT, RNLS, RNPEPL1, RNPS1, ROBO1, ROCK1, ROCK2, ROMO1, ROR1, RORA, RPA1, RPA3, RPAP2, RPE, RPF2, RPL10A, RPL12, RPL13A, RPL14,
RPL24, RPL32, RPL34, RPL39, RPL7, RPLP1, RPP30, RPP38, RPP40, RPRD1B, RPS18, RPS2, RPS27, RPS5, RPS6KA5, RPS6KB1, RPS6KC1, RPS7, RPS8, RPUSD3, RRAGC, RRAS, RRBP1, RRP15, RSC1A1,
RSF1, RSL1D1, RSPO2, RSPRY1, RSRC2, RTCB, RTF1, RTL1, RTN4R, RTN4RL1, RUFY2, RUFY3, RUNX3, RUSC2, RUVBL1, RWDD2A, RWDD4, RXRB, RYBP, RYK, RYR2, S1PR3, SACK1A, SACM1L, SALL1,
SAMD4B, SAMD8, SAP130, SAP30BP, SAR1A, SARM1, SARS1, SBDS, SBNO1, SBNO2, SCAF11, SCAF4, SCAF8, SCAI, SCAMP2, SCAMP3, SCAMP5, SCAPER, SCARA3, SCARA5, SCART1, SCFD1, SCFD2, SCG3, SCIN,
SCLY, SCMH1, SCML1, SCN3A, SCN8A, SCNM1, SCPEP1, SCRG1, SCRN1, SCRN2, SCRN3, SCYL2, SDC2, SDC3, SDC4, SDE2, SDF2, SDF4, SDK1, SEC11A, SEC11C, SEC14L1, SEC14L5, SEC22C, SEC23A,
SEC23B, SEC23IP, SEC24B, SEC24C, SEC24D, SEC61A1, SEC61A2, SEC63, SELENBP1, SELENON, SELENOT, SEM1, SEMA3B, SEMA3C, SEMA3D, SEMA5B, SEMA6A, SEMA6D, SEMA7A, SENP1, SENP3, SENP5, SEPTIN2, SEPTIN3, SEPTIN5,
SERBP1, SERP1, SERPINB1, SERPINB9, SERPINE1, SERPINE2, SERPINH1, SERTAD2, SERTAD3, SESN1, SESN3, SESTD1, SET, SETBP1, SETD2, SETD3, SETD5, SETX, SEZ6L, SF3A3, SF3B4, SFMBT2, SFRP1, SFRP2, SFRP5,
SFT2D1, SFXN3, SFXN4, SFXN5, SGCA, SGK1, SGK2, SGK3, SGMS1, SGPL1, SGPP1, SGSH, SGSM1, SH2B3, SH3BGRL, SH3BGRL2, SH3BP2, SH3D19, SH3GL2, SH3GL3, SH3GLB1, SH3GLB2, SH3KBP1, SH3PXD2A, SH3RF1,
SH3YL1, SHANK1, SHC1, SHISA5, SHISA9, SHOC2, SHQ1, SIAE, SIDT2, SIKE1, SIN3A, SIPA1L1, SIRT5, SKA2, SKIC2, SKIC8, SKP2, SLA-11, SLA-6, SLA-DQA, SLA-DQB1, SLA2, SLC10A3, SLC10A7, SLC12A6,
SLC13A4, SLC14A1, SLC15A2, SLC16A1, SLC16A10, SLC16A12, SLC16A9, SLC17A5, SLC18A2, SLC1A1, SLC1A2, SLC1A5, SLC22A23, SLC24A2, SLC25A1, SLC25A11, SLC25A12, SLC25A13, SLC25A17, SLC25A26, SLC25A27, SLC25A28, SLC25A29, SLC25A3, SLC25A35,
SLC25A36, SLC25A38, SLC25A4, SLC25A43, SLC26A7, SLC29A1, SLC29A3, SLC2A10, SLC2A12, SLC2A4, SLC2A5, SLC2A8, SLC30A1, SLC30A3, SLC30A4, SLC30A5, SLC30A7, SLC33A2, SLC35A2, SLC35B1, SLC35B2, SLC35B4, SLC35E3, SLC35E4, SLC35G1,
SLC37A4, SLC38A12, SLC38A5, SLC38A6, SLC38A9, SLC39A1, SLC39A11, SLC39A14, SLC39A7, SLC39A9, SLC41A1, SLC41A2, SLC41A3, SLC43A2, SLC45A1, SLC45A3, SLC49A4, SLC4A10, SLC50A1, SLC52A2, SLC5A9, SLC60A1, SLC61A1, SLC6A1, SLC6A17,
SLC6A6, SLC71A1, SLC7A7, SLC7A8, SLC7A9, SLC8A1, SLC8A2, SLC8B1, SLC9A1, SLC9A2, SLC9A6, SLC9A8, SLC9A9, SLCO1A2, SLCO2B1, SLCO3A1, SLIRP, SLIT2, SLITRK2, SLITRK5, SLMAP, SMAD2, SMAD9, SMAP1, SMARCA1,
SMARCA2, SMARCA4, SMARCAD1, SMARCAL1, SMARCB1, SMARCC1, SMARCC2, SMARCD1, SMC3, SMCP, SMG7, SMIM15, SMNDC1, SMO, SMOC1, SMPD1, SMPD4, SMPDL3A, SMTN, SMU1, SMYD2, SMYD5, SNAP23, SNAP91, SNAPC1,
SNAPC3, SND1, SNF8, SNORC, SNRK, SNRNP200, SNRNP40, SNRPA, SNRPG, SNW1, SNX1, SNX13, SNX14, SNX18, SNX19, SNX27, SNX29, SNX3, SNX30, SNX5, SNX7, SNX9, SOBP, SOCS3, SOCS4,
SOCS5, SOD3, SORBS3, SORCS1, SORL1, SOS1, SOSTDC1, SOX17, SP1, SP2, SP3, SP4, SPAG1, SPAG16, SPAG9, SPART, SPATA3, SPATS2, SPECC1L, SPG11, SPG7, SPHK1, SPI1, SPNS2, SPO11,
SPOCK1, SPOCK2, SPOCK3, SPON1, SPOP, SPOPL, SPPL2A, SPPL3, SPRED1, SPRED2, SPRED3, SPRY1, SPRYD7, SPTAN1, SPTLC1, SPTLC3, SQOR, SRBD1, SRC, SRCAP, SRCIN1, SREK1IP1, SRGAP1, SRGAP2, SRGN,
SRP72, SRP9, SRPK1, SRPK2, SRPRB, SRPX, SRRT, SRSF10, SRSF11, SRSF2, SRSF3, SRSF4, SRSF5, SRSF6, SRSF7, SRSF9, SS18, SSB, SSBP1, SSBP4, ssc-miR-1249, ssc-miR-139-5p, ssc-miR-199b-5p, ssc-miR-296-5p, ssc-miR-30a-5p,
ssc-miR-455-3p, ssc-miR-769-3p, ssc-miR-92a, SSH1, SSH3, SSPN, SSR1, SSR3, SSTR5, ST13, ST18, ST3GAL2, ST3GAL3, ST3GAL5, ST6GAL1, ST6GAL2, ST6GALNAC5, ST7, ST7L, ST8SIA1, STAG2, STAM, STAM2, STAMBP, STARD3,
STAT2, STAT5A, STAT5B, STAU1, STK17A, STK17B, STK3, STK35, STK36, STMN2, STMN4, STOM, STOX2, STRA6, STRADB, STRN4, STT3B, STX16-NPEPL1, STX18, STX2, STX5, STX7, STXBP1, STXBP3, STXBP6,
STYX, SUCLA2, SUCLG1, SUCLG2, SUCO, SUDS3, SUFU, SULF1, SULF2, SULT4A1, SUN2, SUOX, SUPT20H, SUPT3H, SUPT4H1, SUPT5H, SUPT7L, SUPV3L1, SUSD3, SUZ12, SV2A, SVIL, SYAP1, SYBU, SYF2,
SYNCRIP, SYNE1, SYNE4, SYNGAP1, SYNJ1, SYNM, SYNPO2, SYNPO2L, SYPL1, SYT1, SYT12, SYTL2, SZRD1, SZT2, TAB3, TADA1, TADA2A, TADA2B, TADA3, TAF1, TAF15, TAF4, TAF5L, TAFA3, TAL1,
TANC1, TANC2, TAOK2, TAOK3, TAP1, TAPBPL, TARBP1, TASOR, TATDN2, TBC1D12, TBC1D13, TBC1D15, TBC1D19, TBC1D23, TBC1D5, TBC1D9, TBCB, TBCCD1, TBCK, TBL2, TBPL1, TCAF1, TCEA1, TCEANC, TCF25,
TCF7L2, TCN2, TCP1, TCTN1, TDRD3, TEAD4, TENT5A, TENT5C, TEP1, TERF1, TERF2, TERF2IP, TESK1, TESK2, TET3, TEX2, TEX261, TEX264, TFB1M, TFEB, TFPI2, TFPT, TFRC, TG, TGFB2,
TGFBR1, TGFBR3, TGFBRAP1, TGM2, THAP11, THAP5, THBD, THBS1, THBS2, THOC1, THOC2, THOC7, THRB, THSD7A, THY1, TIA1, TIAL1, TIMCC, TIMM50, TIMP1, TIPARP, TJP2, TKT, TLCD3A, TLK1,
TLN1, TLN2, TLR2, TLR4, TLR9, TM2D2, TM2D3, TM4SF1, TM4SF20, TM7SF3, TM9SF2, TM9SF4, TMA7, TMBIM1, TMBIM4, TMCC1, TMCC3, TMCO1, TMED3, TMED4, TMED8, TMEM106B, TMEM115, TMEM116, TMEM117,
TMEM127, TMEM128, TMEM131, TMEM135, TMEM145, TMEM151A, TMEM165, TMEM167B, TMEM170A, TMEM175, TMEM176A, TMEM176B, TMEM178B, TMEM181, TMEM184C, TMEM185A, TMEM191C, TMEM192, TMEM198, TMEM203, TMEM209, TMEM214, TMEM222, TMEM229B, TMEM231,
TMEM245, TMEM248, TMEM259, TMEM26, TMEM260, TMEM263, TMEM268, TMEM278, TMEM33, TMEM39A, TMEM41A, TMEM41B, TMEM43, TMEM63A, TMEM63B, TMEM65, TMEM67, TMEM68, TMEM70, TMEM87A, TMEM8B, TMLHE, TMOD3, TMTC1, TMTC2,
TMTC3, TMUB1, TMX1, TMX3, TNFAIP3, TNFRSF11A, TNFRSF12A, TNFRSF18, TNFRSF1A, TNFSF12, TNK2, TNPO1, TNPO2, TNPO3, TNR, TNRC18, TNRC6B, TNRC6C, TNS1, TNS3, TOMM20, TOMM22, TOMM34, TOMM7, TOP1,
TOP2A, TOP2B, TOR1AIP1, TOR3A, TOX3, TOX4, TP23, TP53BP1, TP53BP2, TP53RK, TPBG, TPM1, TPM2, TPP2, TPPP, TPR, TPRA1, TPST1, TRA2A, TRA2B, TRADD, TRAF1, TRAF5, TRAM1, TRAM2,
TRANK1, TRAPPC2B, TRAPPC2L, TRAPPC4, TRAPPC8, TRAPPC9, TRARG1, TRDMT1, TRDN, TRERF1, TRIAP1, TRIM14, TRIM23, TRIM27, TRIM33, TRIM39, TRIM44, TRIM47, TRIM59, TRIM8, TRIO, TRIT1, TRMT10A, TRMT112, TRMT6,
TRPM7, TRPS1, TRRAP, TRUB1, TSC1, TSC22D2, TSEN15, TSHZ1, TSKU, TSLIG3A, TSN, TSPAN14, TSPAN33, TTBK1, TTC1, TTC13, TTC14, TTC22, TTC28, TTC3, TTC31, TTC33, TTC7B, TTC9, TTC9C,
TTLL1, TTLL10, TTLL3, TTLL5, TTPAL, TTYH1, TTYH3, TUBB2B, TUBB4A, TULP4, TUSC3, TUT4, TUT7, TVP23C, TWF1, TWF2, TXN, TXN2, TXNDC11, TXNDC12, TXNDC5, TXNL1, TXNRD1, TYRO3, TYSND1,
U2AF1L4, U2SURP, UACA, UAP1, UBA6, UBALD1, UBALD2, UBE2A, UBE2D4, UBE2J1, UBE2K, UBE2N, UBE2Q1, UBE2W, UBE2Z, UBE3B, UBE3C, UBE4B, UBFD1, UBL5, UBL7, UBLCP1, UBP1, UBQLN4, UBR1,
UBR2, UBTD2, UBXN1, UBXN2B, UBXN4, UBXN7, UCHL1, UCHL3, UCHL5, UFC1, UFD1, UFL1, UGCG, UGDH, UGGT1, UGP2, UHMK1, UHRF2, ULK1, ULK2, UMPS, UNC45B, UNK, UPF3B, UPRT,
UQCC2, UQCR10, UQCRC1, UQCRC2, UROS, USF1, USF3, USO1, USP12, USP15, USP2, USP3, USP32, USP34, USP35, USP37, USP38, USP4, USP40, USP45, USP54, USP6NL, USP8, USPL1, UTP11,
UTP23, UTP4, UTRN, UTS2, UVRAG, UXS1, VAC14, VAMP2, VAMP3, VAMP4, VANGL2, VAPA, VARS2, VASH1, VAX1, VBP1, VCPIP1, VDAC2, VEGFA, VEZT, VGLL3, VHL, VIRMA, VKORC1, VKORC1L1,
VLDLR, VMA12, VMA21, VMP1, VPS13B, VPS13D, VPS26A, VPS33A, VPS35, VPS35L, VPS36, VPS37A, VPS39, VPS41, VPS4A, VPS4B, VPS52, VPS53, VPS72, VSIG10, VSIR, VSTM2A, VSTM4, VTA1, VTI1A,
VTN, VWA5B2, WAC, WAPL, WARS1, WASHC4, WASL, WBP1, WBP11, WDFY3, WDR12, WDR13, WDR19, WDR20, WDR26, WDR47, WDR48, WDR55, WDR59, WDR7, WDR70, WDR86, WDTC1, WHR1, WIPF1,
WNT10B, WNT4, WRN, WSCD1, WTAP, WWOX, WWP1, WWP2, XBP1, XIAP, XK, XKR6, XPC, XPNPEP1, XPNPEP3, XPO1, XPO5, XPO6, XPO7, XPOT, XRN1, YAP1, YBX1, YBX3, YIPF1,
YIPF2, YLPM1, YPEL1, ZBP1, ZBTB10, ZBTB11, ZBTB16, ZBTB22, ZBTB33, ZBTB39, ZBTB41, ZBTB43, ZBTB44, ZBTB47, ZBTB6, ZBTB7A, ZBTB7C, ZC3H13, ZC3H14, ZC3H15, ZC3H6, ZC3H7A, ZC3HAV1, ZCCHC14, ZCCHC17,
ZCCHC2, ZCCHC7, ZDHHC14, ZDHHC15, ZDHHC16, ZDHHC17, ZDHHC20, ZDHHC3, ZDHHC6, ZEB1, ZFAND2B, ZFAND5, ZFC3H1, ZFHX3, ZFP14, ZFP36L2, ZFP64, ZFPM2, ZFYVE1, ZFYVE21, ZFYVE9, ZHX1, ZIC3, ZKSCAN1, ZKSCAN8,
ZMAT2, ZMIZ1, ZMIZ2, ZMPSTE24, ZMYM2, ZMYM4, ZMYM5, ZMYND11, ZMYND8, ZNF106, ZNF142, ZNF148, ZNF239, ZNF24, ZNF280B, ZNF280C, ZNF292, ZNF318, ZNF326, ZNF329, ZNF346, ZNF362, ZNF365, ZNF384, ZNF385A,
ZNF385D, ZNF398, ZNF423, ZNF436, ZNF445, ZNF462, ZNF507, ZNF516, ZNF521, ZNF536, ZNF565, ZNF572, ZNF606, ZNF609, ZNF618, ZNF644, ZNF664, ZNF70, ZNF703, ZNF706, ZNF75D, ZNF800, ZNF827, ZNF862, ZNRF2,
ZRANB1, ZRANB2, ZSCAN26, ZSCAN29, ZSWIM5, ZSWIM6, ZXDC, ZYG11B, ZZEF1, ZZZ3

Genes annotated directly: confidence 2, Array (961):
UST, JMJD1C, SLC40A1, ATRX, RABEP1, PSME3, USP30, COL3A1, ACTR10, MED13L, MEF2A, SCD, LMO3, MIR574, FMNL2, REEP3, ANKRD17, RAB10, TAGLN, PRUNE2, FBXO32, LGALS1, DYNLT1, LGI4, SEC31A,
NRCAM, ZNRF3, LOC102164863, RPN1, TNFRSF1B, ALG11, ARL6IP6, PTP4A1, TMEFF2, TNC, MEAF6, TNKS, SETD7, GLIS3, EIF5A, SEC62, RHOB, HSD17B12, PLA2R1, PDE4D, ZMYM3, EPB41L4B, S100A6, DLG1, CACHD1,
AGPAT1, FDFT1, ZIC1, VDAC3, PLP2, CCNI, APLP1, LPCAT3, SOX9, RPS12, ssc-miR-150, CAV1, GTF2A2, EXOC2, VEZF1, FCGRT, YWHAQ, EIF1, CCDC25, ARRDC4, FBXL20, LOC100737768, TRIP12, GPR37L1, PGK1,
C1QB, PCBP1, PPIA, ADCYAP1R1, TYROBP, ACTA2, HEPACAM, SLA-DMA, CDIPT, LOC100158121-2, PLPP3, COPG1, AIMP1, AKAP13, ATG4A, DAAM2, UBE2H, FLNB, GALNT10, RANBP9, AKR1A1, GBA1, YWHAG, ACLY, MMP16,
SAT1, CHN2, NEO1, PPP1R12A, CSNK2A1, GMFB, ANLN, SERINC1, CD164, USP24, TMEM47, TWSG1, PLPP1, FYN, NBR1, FYCO1, ENPP4, ENPP2, RNF13, P4HA1, ODF2, SLC35A5, ATP6V1G2, TBCD, GLUL,
SHTN1, WSB1, IGSF11, ARF1, LUM, NFIB, CACUL1, LAPTM4B, EI24, HNRNPF, PPP1R9A, PRKCA, NRAS, FUBP1, RBM39, HOPX, PCBP2, ABHD16A, SLC1A3, COX6A1, RPS24, DDOST, KANK4, FOXO3, BCLAF1,
MAPK1, GNA13, RASSF4, NDRG1, HNRNPUL1, IDH2, IGBP1, CLIC4, JCAD, MICU2, LRRC28, PLAC9, CFLAR, SPAST, FBXO21, GNG2, RNF38, ATP6V0E1, FOXK2, ESD, ATXN1, STT3A, PXK, A2M, RALGAPB,
CDK4, ATP5F1B, CDC45, ARID2, TPCN1, STRN, MSL3, C1orf198, WNK1, PIGU, MED28, PDCD6IP, BGN, ZNF207, TMEM144, TMEM254, NID1, LOC100624650, PPP1R2, VXN, SPATS2L, PHYH, TAF2, ADIPOR2, PTPRZ1,
SOD1, PPIB, GLTP, MGLL, NACA, GLT8D1, RB1CC1, PABPC1, GET4, PSENEN, VPS29, SLC6A8, ABHD2, KCNIP1, LOC100737113, PRELP, MXI1, ZNF652, PPP1CC, OTUD5, SALL2, SLC31A1, HSPB8, ssc-miR-499-5p, RPL36AL,
LHX2, KIDINS220, MAGED1, DAZAP2, NDUFS4, CLEC18, STX17, HACD2, VCAM1, DDIT3, POLDIP3, RTN3, TM9SF3, MKLN1, NCOA6, EXOC1, CTSB, BCAS1, SLC4A4, SLC30A9, TIMP3, ZEB2, GPRASP3, CCSER2, UBAP2,
GABARAP, PAFAH1B1, EIF4E3, ARL6IP5, MED13, ITGAV, PEA15, ARL6IP1, DTNA, MGP, SH3PXD2B, CAPZB, FEM1B, PLLP, SERPINF1, MYADM, EPHX1, TMED2, USP22, CLPTM1, MORF4L1, NCAM1, CYP51A1, GNAI2, FRY,
MCCC2, CSTB, C1QTNF6, TP53INP2, ATXN2, PBX2, ECE2, BZW1, RNF10, TBX15, RPL6, PIK3C3, PPP3CB, EIF4A1, PBX1, ATP1B3, FXYD7, TSC22D3, HECTD2, MIEN1, DAG1, SMIM11, TUBB, MLEC, LGI3,
SLC44A1, HMGCS1, FRMD4A, LOC100517166, HIF1A, SAP18, BNIP3L, SYNGR1, CAPN2, PAQR6, MEX3C, ARVCF, ZDHHC2, ACTN4, DNAJC6, MPZL1, MDH2, FAM171A1, PIK3C2A, BHLHE41, WFDC2, PRPF8, HSPD1, HSPA5, PSAP,
ACTR1B, CREB5, SLAIN1, DDR2, TAX1BP1, SSR2, ATP6V1A, LY6G5B, AP3M1, TRAK1, ENTPD1, IFNGR1, ATF4, SC5D, MAPRE2, NAA60, ID2, SF3B1, TRIOBP, CTNNB1, PCSK1N, ADAMTSL3, MAL, PRKAR2A, ZBTB38,
UBN2, MAB21L3, CAP1, SUSD6, PHF20L1, I3L9Z6_PIG, ANXA11, ARSA, SYNJ2BP, RPRD2, WDR82, MAPK1IP1L, ALCAM, LGMN, CYFIP2, ACTG1, KIF1B, COL6A2, BAZ2B, NAV1, PTPN11, SCD5, HNRNPL, TMEM45A, ZYX,
TMEM255A, IGFBP5, YIPF3, PCOLCE, EIF3L, ARHGAP5, GOT2, SLA-2, EMC4, HACD3, SEMA5A, WBP1L, JAK1, USP25, CD9, PTGIS, MAX, DGCR2, ERBB4, IL6ST, OLA1, ARHGAP21, TSC22D1, DUSP1, WWTR1,
DYRK1A, STAT1, ANG, TSPYL1, LOC100518170, UBE2L3, PRNP, NFASC, ZAR1, BSCL2, SCARB2, SF3A1, MICAL3, GSK3B, EYA1, VCP, EXOC4, UBE4A, HLA-DRA, RPS6, TRAK2, CYBRD1, PCMTD1, LCAT, EIF6,
ATF6, COPA, PLEKHB1, PPP2R1A, TSPAN7, PRDX1, RBMX, EIF5, ACSL1, FAM171B, CDS2, THRAP3, FRS2, POPDC1, PON2, LOC100127131, ANKRD9, EDF1, HGSNAT, FLOT1, HMGN4, NUDT3, MORF4L2, SRI, G3BP1,
KLF5, CDKL5, TGFBR2, ABCC9, DDX17, GPR37, SNU13, SREBF2, SF3B3, FUT8, SMARCA5, GSC2, ZCCHC24, KHDRBS3, HIP1, YWHAZ, MYL12A, SLC38A2, ARRB2, POLR2F, WIPF2, ACTR2, TRIM9, ARRB1, CCDC50,
OAS2, KMT2E, CETN2, PPP2CB, SLC35F1, SGCE, SON, APLP2, CTSH, UNC5B, WLS, NICN1, HSF4, TNKS2, UBA1, CNTN4, PCK1, EPB41L2, QDPR, EIF3H, SECISBP2L, COL1A2, ATAT1, ANTXR1, PKIG,
PPIE, SUMO2, ENPP1, HSP90AA1, KRTCAP2, PRRG1, EFHD1, FHL1, PLTP, DST, ABLIM1, SDHA, CREB3L2, SARAF, MMADHC, ZBTB20, P2RY12, I3LBH4_PIG, VCAN, JOSD1, RPSA, PRPH, ATP9A, ZFAND3, RHOJ,
TET1, MAOA, ATP11B, DEGS1, ATP1B2, RDX, TIMP2, CTNND2, CPEB2, ITPR2, ERMN, GGN, JAM3, PLD3, NR2F2, GLUD1, SEPTIN11, EWSR1, R3HDM2, ATP1A1, KLF7, ABCG2A, TMED10, MBOAT2, LAMC1,
TMEM59, MMP2, FAIM2, CSDE1, RAB5A, C5orf51, TMSB10, PCSK6, MYOF, COL8A1, MRPL17, DYNLL1, PTAR1, RTL6, RPL8, HSD17B8, DHRS3, A0A286ZUD7_PIG, SPTLC2, BIN1, ATP5MC1, ITPA, H3-3A, HUWE1, ACO2,
TXNDC15, DYNLRB1, FAM168A, RAB30, RRAGA, LOC100154071, TPD52, EPB41L1, PRTFDC1, WASHC5, PIK3R1, ZFP36L1, PNRC2, SRRM2, ERCC3, DAD1, FTL, COL5A1, ARCN1, TAF9B, TFG, NNAT, SCARB1, LOC100519675, TSPAN3,
TRPC4AP, NCOA1, SLC25A5, DCAF7, IDS, TMX4, KIFBP, PPT2, ssc-miR-181d-5p, YEATS2, CLCN3, PRKAR1A, BSG, RPL5, WNT2B, PTMA, TACC1, NSD3, PHLPP1, APEX1, ACTR3, MRAS, FEZ1, TET2, IKZF3,
DIMT1, PPT1, ADGRL3, CHST10, EIF4EBP2, SELENOF, BRAF, TAGLN2, SELENOP, SDCBP, SLC2A3, SLC7A2, HTRA1, VSIG4, PIP4K2A, SLC30A6, NFE2L1, TRPC1, ARHGAP35, CFI, RAD23B, ATP5MC2, SPCS2, LDHB, CNN3,
RNF4, BHLHE40, LOC102165761, CERS2, EIF3K, PICALM, COL6A3, TTLL7, LPAR1, S100A11, DYNLL2, BCL7C, PNISR, DDX6, LENG8, HIPK1, IFIT5, TUBG2, MAG, NDUFB8, TMC7, PGRMC2, FKBP1A, ATF6B, A0A5G2QCF0_PIG,
KIF2A, DLG5, NCK2, OGN, RIGI, TMEM9B, GNAZ, NTRK2, EIF2A, DCTN4, PPIF, SURF4, GSTA4, LIX1L, CALCR, LAMTOR5, DPM1, ATF7IP, A0A287BDP1_PIG, MRPS10, RHBDD2, CCN2, CDC42, COPZ2, ZBTB17,
ABHD12, PLEKHA1, VAMP7, UBA3, TPI1, FA2H, EIF4G3, PPA1, GABBR1, PSMB6, SLC25A44, CKB, RNF146, AMD1, PRIMA1, TEAD1, SEL1L, RFX7, AGFG1, JTB, VPS28, LGALS8, NUFIP2, TXNIP, LRRC8B,
YWHAH, PSMB4, BMPR2, ADNP, ANKIB1, FXYD6, NUCKS1, PEDS1, SORBS2, HNRNPA1, CCNY, CPD, HSP90B1, GOLIM4, OPALIN, CYB5B, ABI3BP, KLF12, SERINC3, CNGB1, TMEM184B, GANAB, THRA, CALCOCO2, PRRT1,
RPL4, C4A, SLAIN2, ATP6V1E1, SORT1, F1STV2_PIG, RAB9A, RPS4X, VCL, SRSF1, PDIA3, SLC22A17, PPP4R3B, CREG1, IST1, ANK2, MTCL2, CBX3, PLS3, ALG10, ATP1A4, PPP1CB, FMOD, SRF, NISCH,
MSANTD3-TMEFF1, EMP2, BAG6, SLC3A2, CNP, NOVA1, GOLGA7, CD59, ACTR1A, EPS15, MSMO1, MACF1, TBL1XR1, USP7, MBNL1, STAU2, FLRT3, PTPRD, RPP21, CBX5, TAOK1, BPNT2, UBB, DENND5A, CORO2B,
MLF2, SNX17, TMEM141, STAT3, AHCYL2, USP9X, GLG1, TP53INP1, BRD2, LOC100515554, PTPRS, RAB7A, LOC100739719, PLCB4, SLK, TNRC6A, UBR4, ENO1, ATP6V0C, UBAP2L, BUB3, VAPB, TSPYL2, SMAD4, PIAS1,
ATP8A1, SEMA4D, MX1, DPY30, PTPN13, SGCD, PAK2, GAL3ST1, SQLE, LOC110258323, STIM1, MDH1, ADGRG1, FERMT2, PKM, CRYAB, TRAPPC6B, HSD17B4, PCBP4, SEPTIN7, TMOD2, ARPC2, MAPRE1, RPL19, PCYOX1,
PLEKHA6, BIRC6, PRRC2A, PSAT1, BMPR1A, SPP1, ISG12(A), SMAP2, RAB14, PDE8A, RHOU, TAB2, HSPB6, IRAG1, SRPRA, GATAD2B, ICA1L, B2M, NSDHL, POU2F1, WSB2, PKP4, FOXN3, EXOSC7, LOC100621389-5,
TJP1, PRDM2, MBNL2, NUDT4, ASCC2, AMOTL1, PDHA1, KCNA1, CLDND1, B4GALT5, GPCPD1, PADI2, WASF2, DAB2, AGER, LIPA, TENM1, DCN, ERP44, ETV6, LARP1, NFE2L2, SLA-DRB1, TCF4, CMTM5,
SOS2, RUBCN, CST3, PPP1R16B, CNIH4, SIK3, KMT2A, THSD4, OMG, HNRNPK, ANXA5, NMT1, PRRC2C, CCNT2, MSN, MIR328, FBN1, DDR1, ABCB7, HMBOX1, NF1, NELFCD, CXCL12, AGPAT4, RPS9,
BTBD3, NPC1, KIF5B, ATP5IF1, DHRS7, TLE4, ssc-miR-202-5p, BBX, ZDHHC9, PAK1, SORBS1, GOSR1, PABPN1, CHP1, YPEL5, CFH, CD47, PLOD2, ALDOC, LAPTM4A, DNAJC3, CDK19, TPPP3, LGALS9, CCND2,
HSP90AB1, GNAI1, CALM1, CBFA2T2, DYNC1LI2, GPR17, EPHX2, FRYL, SLC8A3, PPP3CA, TTYH2

Genes annotated directly: confidence 3, Array (66):
ssc-miR-10a-5p, ARHGEF9, COX2, ND1, TF-2, COX1, MBP, PFN2, ACTB, ATP6, GAPDH, APOD, COL6A1, HSPA8, VIM, AGT, DBNDD2, ND5, DDX39B, CYTB, SPARC, TUBA4A, GPI, COX3, SYT11,
TMSB4X, AQP4, GAB1, FGFR2, GFAP, PHYHIPL, ATP8, PLP1, GJA1, NFAT5, SDHB, ND4, GPM6B, CLU, APP, ANXA2, DPYSL2, ADD3, PCDH9, FN1, RPS3, TLR3, CFL1, QKI, MAP1B,
GNAS, IGF2, ND3, TMBIM6, EEF1A1, EIF4H, CLDN11, YWHAB, SPARCL1, ITM2C, ND4L, MUC13, LAMP2, ELOVL5, ND2, ITM2B

Identifier: BTO:0000966
Parent terms: part of eye
